# PMC11049926__F4

Organism: Homo sapiens
Source: Harmonizome dataset PFOCR Pathway Figure Associations 2024
Set type: pathway
Association: protein-pathway associations extracted from figures in published literature
Measurement: association by literature curation

General model of neuroinflammation in epilepsy (Pathway Figure Optical Character Recognition, )

Genes (7):
- IL6 (interleukin 6)
- CXCL10 (C-X-C motif chemokine ligand 10)
- IFNG (interferon gamma)
- CCL2 (C-C motif chemokine ligand 2)
- TNF (tumor necrosis factor)
- CCL5 (C-C motif chemokine ligand 5)
- IL1B (interleukin 1 beta)

Study: PMC11049926
Link: https://pfocr.wikipathways.org/figures/PMC11049926__F4.html
